Transcription factor: ZNF490 (zinc finger protein 490)
Species: Homo sapiens
Database: ChEA3 tissue library, endocrine glands
Content: genes co-expressed with the factor in samples of this tissue

Co-expressed genes (300):
ZBTB8A, LRRC37A9P, RPS6KL1, KCNH6, IL12B, ANXA13, MOGAT3, PPP5D1P, RP11-680E19.1, KCNMB1, ST8SIA1, SENP7, KLRK1, PRR16, RP11-111M22.2, RBFOX3, AC008686.1, SPIB, GDPGP1, CCDC28A-AS1, CHST5, CDC20B, RP11-43P5.1, FAAP24, LYPD4,
APOBEC3A, ETFBKMT, BNIP3P28, IL40, CACNA1A, SLC2A4, CPEB1, NUGGC, STK31, ZRANB3, SLC25A48, LAMB4, CABP4, ARSG, FAM131A, ZNF546, SINHCAFP3, RP11-6B6.3, USP9YP3, RP11-307L3.2, ARHGAP42P5, PRRG3, SCGB2A2, PABIR3, RBM22P2,
UBTFL11, CCDC158, RP11-462B18.1, FCRL2, RASGEF1B, BACH2, FGF23, TPH1, CNKSR2, RP3-499B10.3, DDX4, CTB-159G17.4, MYOG, RP11-257K9.8, HMGN1P14, SRGAP1, NPM1P35, CNDP1, AK9, SCN11A, HNF4A, RP11-266L9.1, GMFB, SPEF2, RP1-34L19.1,
RP11-324H7.1, TPI1P1, TERB1, RNF168, TEN1-CDK3, CLN8, ZNG1C, EEF1A1P31, PTGIR, AC073055.2, PLD5, EXOSC6, ATP6V0D2, ZNF26, AC000367.1, LPAR4, UBXN2A, RP5-890O15.3, RAD51C, DNAH3, RP11-38O23.4, PCDHGA10, OLA1P2, RPL6P25, RPSAP29,
KCNJ15, RP11-177B4.1, H2AC1, SPATA22, DIS3L, LINC00933, CYLC2, ZNF345, PLEKHA3, GSDMA, RPGRIP1, RPS24P13, LIN52, FZD7, ARID5B, HSPD1P11, RP11-113I24.1, RPL23AP62, MYO15A, SLC8A3, CXorf58, GABARAPL3, PAX3, ENSAP1, RP11-1072N2.2,
RP11-138H8.4, DDX50P2, SMIM31, C10orf67, RP13-580B18.2, OR8B7P, RPS3AP1, RP11-123M21.2, NCALD, RP11-366M4.17, SYCP3, FBXO27, SPO11, HERC2P7, RPL12P34, RP11-560B16.5, OR8B6P, PCDHB17P, RPS24P17, GARIN1B, OR13C3, ADAMTS4, DNAL1, OR3A1, NNAT,
NCR1, HORMAD2, FHP1, FAUP2, AC098831.4, GNMT, ONECUT3, EML6, RPL37P6, SEPTIN12, RP5-1107A17.2, RP11-603B24.1, RPS4XP9, AL360294.1, ACTG1P19, RP11-467L19.8, RP3-514P16.1, FLG2, HMGA1P3, BUB1, TBX6, CCNB1IP1, HEPACAM, GALR1, BRI3BPP1,
AC006335.11, IL10, DNAJC5G, SEPTIN14, RPS15AP12, TCL1B, DPPA3, DNMT3L, MARCHF6, NPAP1P3, DRGX, ST13P5, RP11-349N19.2, RPL23AP28, DFFB, CEP43, TPM4P1, LMOD3, RP11-129B9.1, MGAT4EP, MIXL1, RP11-295H24.3, MTMR8, MMS22L, MYADML,
COL9A1, CHRNE, SLC3A1, SH2D1B, EFNA5, TUBGCP5, CNOT9, HOXD10, ZNF555, CCR6, KNL1, CATSPERG, RP11-567M21.3, ASGR1, HNRNPA3P12, MTND1P32, NOG, RPL12P13, SMC1B, CEP126, SYNGR4, AC005086.2, AC074019.2, RP3-399J4.2, B3GAT2,
MAEL, PRG4, RPL5P12, CATSPER2, HAUS3, RP11-277P12.6, LRRC74B, HIF3A, ANGPT4, NR6A1, AC115617.2, ANKS4B, AFMID, PRAME, RP11-176H8.1, CFAP157, TCP11, RBM8B, CPAP, TNFRSF13C, TEX11, CACNG2, TRABD2A, POTEH, LUZP4,
NOX4, FAM227A, GPR85, PDGFA, KAT7, RP11-592N21.1, AL353898.1, SPATA4, CCDC27, BEST2, RANP4, ZNF726, RPSAP53, CYP2C19, LINC03042, PXDNL, CEP41, APOOL, ARGFXP2, TP63, PHACTR1, HTATSF1P1, C12orf60, RP11-312J18.5, TERF2,
SHC1P2, RP13-93L13.2, RP11-65N13.6, TADA2A, NPIPB4, SUSD5, VSIG1, BUB3P1, RP11-507E23.1, GPR35, RPL12P4, NANOGP1, VRK3, AARD, AC108039.1, FMNL1, DRC7, GPR157, NEURL1, PAGE2B, RP11-290O12.1, TNFSF13B, SVOP, NPFFR1, RAD51AP2
